Organism: Homo sapiens
Source: Enrichr library DepMap WG CRISPR Screens Broad CellLines 2019
Set type: genes whose CRISPR knockout reduces the fitness of a cancer cell line
Resource: https://depmap.org/

Genes (321):
AARD, ABCG1, ABT1, ACACA, ACD, ACLY, ACTR3, ADAT3, ADCY3, ADNP, ANKS6, APC, APOC1, ARHGAP11B, ARHGAP9, ARID3A, ARMC5, ARSA, ATP5F1A, ATP5MG, ATP5PB, ATP5PF, ATP5PO, BBS9, BCL9L,
BET1, BOLA2, BORCS5, BRD2, BRPF1, C16orf86, C19orf25, C8orf33, CAMKK2, CARM1, CBLN1, CCNC, CCND3, CCP110, CD27, CDH15, CDK4, CEACAM6, CEBPB, CENPP, CEP68, CHAMP1, CHCHD3, CHLSN, CHP1,
CHRAC1, CHTF18, CIT, CLPB, CLUH, COG6, COG7, COMMD3, COMMD6, COMMD8, COP1, COPS9, COQ5, COX11, COX18, CPAP, CR1L, CRTC3, CSDE1, CSH2, CTBP2, CYP27B1, DAP, DAXX, DAZAP2,
DDN, DDX19B, DDX39B, DERL2, DET1, DIDO1, DLG5, DNMT1, DOLPP1, DPM1, DPPA2, DPY30, DROSHA, DTX2, EAF1, EGLN1, EGLN2, ELOVL1, EP300, EPC1, ERBB2, EXT2, FAF1, FASN, FDFT1,
FDX1, FOXC1, FOXC2, FOXL2, FPGS, GABPB1, GADD45GIP1, GET4, GGNBP2, GOLGA6L6, GPR179, GPX2, GPX8, GTF2F1, H2AC14, H2AC18, H2BC10, H2BC15, H2BC18, H2BC3, H3C1, H3C11, H4C12, HAPLN2, HCFC1R1,
HDAC4, HES6, HNF1B, HNRNPA1L2, HTRA2, IGF2BP2, ILK, INHBE, INO80B, INTS12, IWS1, KCNK13, KCTD10, KDM1A, KIF18B, KIF2C, KLF5, KMT2D, KMT5A, KRAS, KRT6A, KRTAP10-9, KRTAP21-1, KRTAP5-9, LCE3A,
LCMT1, LCN10, LIG1, LRRC1, LSM10, LST1, LYZL4, MAD2L1BP, MAFK, MDM2, MED15, MED16, MED24, MED25, MEX3A, MGAT1, MINDY2, MOK, MRGPRE, MRPL51, MRPL58, MSRB1, MTRNR2L1, MZF1, NAA30,
NDUFA9, NDUFB2, NDUFB3, NDUFB7, NDUFB9, NDUFS1, NDUFS3, NDUFS8, NFE2L2, NFKB2, NOCT, NPIPA5, NPIPB6, NR4A1, NSUN4, ODR4, OGFOD1, OR10C1, OR2A1, OR8A1, OSBP, OST4, OVOL2, PAGR1, PALB2,
PARN, PAXIP1, PDCL, PDS5A, PFDN4, PIGH, PIGS, PIK3CA, POLE3, PPIAL4D, PPM1G, PPME1, PPP2R2A, PPP6R3, PRODH2, PRR22, PRRC2C, PSMD9, PSMF1, PTAR1, PTDSS1, PTP4A1, PUM1, RAB18, RAB21,
RANBP3, RBM34, RBM4, RBM5, RBX1, REXO2, RHPN1, RNASEH2A, RPIA, RPUSD4, RRAGA, RREB1, RXRA, SAP130, SCNM1, SCRN2, SET, SETD1B, SFR1, SGCE, SLC16A5, SLC2A1, SLC33A1, SLC35B2, SLC35G6,
SLC39A10, SLC9D1, SLX9, SMAGP, SMUG1, SNRPB2, SOCS3, SPAG5, SPDYE1, SPNS1, SPTSSA, SQLE, SREK1, STRA13, SUDS3, SUPT20H, TADA1, TADA2B, TAF12, TAF4, TAF6L, TAMALIN, TBC1D3F, TEKT2, TIPRL,
TLCD1, TMEM240, TNPO1, TPH2, TRIM49C, TRIP13, TRIR, TRIT1, TRNP1, TSC22D2, TULP1, TWF1, TYMS, UBE2C, UBE2J2, UBE2S, UBE4B, UCHL5, UCN, UPF3A, USE1, USP17L5, USP6, UXS1, VAC14,
VPS39, VPS54, WASHC3, WASHC4, WASHC5, WBP4, WDR48, WDR88, WHAMM, XYLT2, YAF2, YWHAZ, ZBED11, ZC3H10, ZFTRAF1, ZNF133, ZNF24, ZNF335, ZNF33B, ZNF696, ZNF728

Gene set: NCI-H1944
